# Hyperlipoproteinemias

Organism: Rattus norvegicus
Source: Rat Genome Database disease ontology annotations
Evidence codes: IDA direct assay; ISO sequence orthology

Conditions with abnormally elevated levels of LIPOPROTEINS in the blood. They may be inherited, acquired, primary, or secondary. Hyperlipoproteinemias are classified according to the pattern of lipoproteins on electrophoresis or ultracentrifugation.

Genes annotated directly (15):
- Serpinf2 (serpin family F member 2): ISO PMID:6121140
- Lmna (lamin A/C): ISO from ClinVar PMID:17377071
- Apoa5 (apolipoprotein A5): ISO from ClinVar PMID:18324930; ISO PMID:18468520
- Apoa4 (apolipoprotein A4): ISO PMID:226830
- Hnf1a (HNF1 homeobox A): susceptibility, ISO PMID:12788852
- Wrn (WRN RecQ like helicase): ISO from ClinVar PMID:16673358
- Abcc6 (ATP binding cassette subfamily C member 6): ISO from GAD PMID:15118671
- Apoh (apolipoprotein H): ISO PMID:6613192
- Pon1 (paraoxonase 1): IDA PMID:11015468; ISO from CTD PMID:15324535 | treatment, ISO PMID:15324535
- Lipc (lipase C, hepatic type): IDA PMID:6480830; ISO PMID:11427226; ISO PMID:15941898; 1 more
- Opa1 (OPA1, mitochondrial dynamin like GTPase): ISO from ClinVar PMID:25741868
- Apoc2 (apolipoprotein C2): ISO PMID:1468157 | susceptibility, ISO PMID:16153625
- Apoc3 (apolipoprotein C3): ISO from CTD PMID:2022742
- Ppara (peroxisome proliferator activated receptor alpha): ISO from CTD PMID:10828087
- Poc1a (POC1 centriolar protein A): ISO from ClinVar PMID:25741868

Further genes annotated to more specific terms (72):
Pibf1, Lpl, Agk, Spty2d1, Gpihbp1, Mbtps2, Pla1a, Lactb, Mttp, Bpnt1, Agpat5, Hmgcr, Ldlrap1, Apoe<em1Sage>, Dgkh, Abca8, Apoa1, Cckbr, St6galnac1, Pcsk9, Gk, Apoe, Abca5, Atp8a1, Sqle,
Pon2, Uggt1, Pikfyve, Esco2, Hacl1, Mefv, Sptlc2, Pik3c2g, Olr1, Phkg2, Rbp4, Plekha5, Ppp1r17, Ephx2, Atg4d, Mmp9, St6galnac5, Oxsm, Zglp1, Inpp5f, Slc27a2, Agmo, Apob, Apoe<em1Ejt>, Mib1,
Ffar1, Rchy1, Stap1, Napepld, Smarca4, Ghr, Scarb1, Ampd1, Gpd1, Ocrl, Abca1, Serpine1, Samd8, Ldlr, Pip5k1b, Dgkg, Adrb2, Apoa2, Fnta, Plekha3, Plcb4, Inpp4b

Identifier: DOID:9007571
Synonyms: Hyperlipoproteinemia
Parent terms: is a familial hyperlipidemia
Child terms with annotated genes: cholesterol-ester transfer protein deficiency (4); familial GPIHBP1 deficiency (1); hyperlipoproteinemia type V (1); hyperlipoproteinemia type IV (1); familial lipoprotein lipase deficiency (4); hyperlipoproteinemia type III (5); Hyperlipoproteinemia Type II (74)
